Organism: Homo sapiens
Source: Enrichr library Orphanet Augmented 2021
Set type: genes associated with a disease
Resource: http://www.orphadata.org/

Genes (101):
AC110926 ZNF554 TMEM105 CASP16P OR7D2 CIMIP5 ERN2 HNRNPA1P54 ZNF556 ZNF716 KCNG4 GGT6 SLC52A1 TSLIG3C BCL2L14 VENTXP4 SLC28A2 AC016712 LRRC74B KIAA2012 HCAR1 NEK5 ACOT11 CYP4F8 CDC20B
AP006285 KCNA7 PKD1L2 CCL28 YWHAQP5 MTCO1P25 CHP2 TMEM78 OLA1P3 TMEM212 HYAL4 SH2D3A TMEM213 MORN3 CATSPERG C4orf36 MS4A10 TRIM73 MPV17L SAG MRPS17P1 CATIP AC073065 ZNF26 MYCBPAP
SLC35E3 AC009967 FRK BNIP3P28 RNF222 KIR3DX1 SLC9A4 ASB18 PCDHB1 C2orf92 ATP10B MOGAT3 C2orf81 SLC19A4P CA5A NCMAP TOGARAM2 IDO2 FUT2 TRIM72 HMGB1P39 CFAP251 HYKK CLNK FAM221A
TMEM236 CEACAM22P GDPGP1 FABP2 ADGRD2 NPFFR1 ELOCP33 CFAP54 AL049794 RBM22P2 SACK1F SCIN TCF23 CCNB3P1 PPP5D1P RPS6KA5 SMIM31 SLC15A1 GYG2P1 C15orf40 CFAP74 SPATA6L STMND1 GABPB2 CFAP107
CATSPERB

Set: Maternal riboflavin deficiency ORPHA:411712
